Organism: Rattus norvegicus
Source: Gene Ontology annotations
Aspect: biological process
Evidence codes: IBA biological aspect of ancestor; IEA electronic annotation; IMP mutant phenotype; ISO sequence orthology

Genes annotated directly (5):
- Cilp (cartilage intermediate layer protein): involved in, ISO
- Inppl1 (inositol polyphosphate phosphatase-like 1): involved in, IMP PMID:12933696; IBA
- Bmp5 (bone morphogenetic protein 5): involved in, ISO
- Igfbp5 (insulin-like growth factor binding protein 5): acts upstream of or within, ISO | involved in, IEA; ISO
- Bmp2 (bone morphogenetic protein 2): involved in, ISO

Genes annotated directly: acts upstream of or within, ISO (4):
Atxn1, Atxn7, Nkx3-1, Trim72

GO term: negative regulation of insulin-like growth factor receptor signaling pathway
Any process that stops, prevents, or reduces the frequency, rate or extent of insulin-like growth factor receptor signaling.
Identifier: GO:0043569
Synonyms: down regulation of insulin-like growth factor receptor signaling pathway; down-regulation of insulin-like growth factor receptor signaling pathway; downregulation of insulin-like growth factor receptor signaling pathway; negative regulation of IGF receptor signaling pathway; negative regulation of IGF receptor signalling pathway; negative regulation of insulin-like growth factor receptor signalling pathway
Parent terms: is a negative regulation of signal transduction; is a regulation of insulin-like growth factor receptor signaling pathway
Regulates: negatively regulates insulin-like growth factor receptor signaling pathway
